# SNU449

Organism: Homo sapiens
Source: Harmonizome dataset CCLE Cell Line Gene Mutation Profiles
Set type: cell line
Association: gene-cell line associations by mutation of gene in cell line
Measurement: gene mutation by hybrid capture sequencing

Genes (95):
PRKDC, CHUK, TEC, NR1H2, RECQL4, RBPJ, DIP2C, MSMB, HNF1A, CSK, STK17B, PDGFRA, TRIM37, CREB3L2, PIK3C2A, ACKR3, PTEN, PEAK1, ARHGEF12, TLN1, FANCM, RIF1, XPC, FLI1, SMURF2,
EGF, TMEM123, CCND2, DYRK4, VEGFC, TMEM200A, AURKC, KAT6B, RASGRF1, CYP27B1, CASP4, NCAPD3, SACS, CAMK2A, MAML3, CLTCL1, NEK10, MAP3K14, GUCY2C, TP63, PDK4, HMMR, NPM1, TG, STIL,
TLK1, PRKCQ, PDE4DIP, KLK7, MAP2K1, CACNB2, RIOK1, MMP1, ILK, PAX3, AXIN1, PAPPA, TTN, MTUS2, NEK3, FN1, NPAP1, NCAM1, GRIA3, AKAP12, LNX2, NTRK1, ASPH, BCL3, NEK2,
TP53, BCR, PTPRC, DGKB, ADAM28, ARID1A, HIF1A, MYLK, DYRK1B, TLE1, AAK1, MAMDC4, CNTN1, CAMK1D, ITPR2, PI4K2B, CEP43, CHRNA5, ITGB1, EPHA6
